Organism: Caenorhabditis elegans
Source: Gene Ontology annotations
Aspect: molecular function
Evidence codes: IEA electronic annotation

Genes annotated directly (1):
- eif-3.D (Eukaryotic translation initiation factor 3 subunit D): enables, IEA

GO term: mRNA cap binding
Binding to a 7-methylguanosine (m7G) group or derivative located at the 5' end of an mRNA molecule.
Identifier: GO:0098808
Parent terms: is a RNA cap binding; is a mRNA binding
